Organism: Homo sapiens
Source: GenCC gene-disease validity submissions

Genes (1):
- JAK1 (Janus kinase 1): supportive (autosomal recessive, Orphanet) PMID:30264912

Disease: autosomal recessive mendelian susceptibility to mycobacterial diseases due to partial jak1 deficiency
Identifier: MONDO:0035548
